Compound: ARP 101
Species: Homo sapiens
Database: Probes & Drugs

Targets (12):
- ADAM17 (ADAM metallopeptidase domain 17): biochemical pActivity 4.85
- LASB: biochemical pActivity 4.24
- MMP1 (matrix metallopeptidase 1): biochemical pActivity 6.57
- MMP12 (matrix metallopeptidase 12): biochemical pActivity 9.7
- MMP13 (matrix metallopeptidase 13): biochemical pActivity 8.39
- MMP14 (matrix metallopeptidase 14): biochemical pActivity 8.01
- MMP16 (matrix metallopeptidase 16): biochemical pActivity 7.29
- MMP2 (matrix metallopeptidase 2): biochemical pActivity 9.1
- MMP3 (matrix metallopeptidase 3): biochemical pActivity 7.3
- MMP8 (matrix metallopeptidase 8): biochemical pActivity 8.8
- MMP9 (matrix metallopeptidase 9): biochemical pActivity 8.17
- MTOR (mechanistic target of rapamycin kinase): cellular pActivity 4.9
